Phenotype: increased fibroadenoma incidence
Species: Mus musculus
Database: Mouse Genome Informatics, Mammalian Phenotype annotations of single-gene genotypes
Description: greater than the expected number of a benign mammary gland tumor composed of both fibrous tissue and glandular tissue, in a specific population in a given time period
Identifier: MP:0010364
Synonyms: increased breast fibroadenoma incidence; increased mammary gland fibroadenoma incidence
Parent terms: is a increased classified tumor incidence; is a increased mammary gland tumor incidence

Genes whose perturbation gives this phenotype (2):
- Nf2 (neurofibromin 2): Nf2<tm1Gth>/Nf2<+> PMID:10887156
- Pten (phosphatase and tensin homolog): Pten<tm1Mak>/Pten<+> PMID:10910075
